Factor: GPBP1L1 (GC-rich promoter binding protein 1 like 1)
Species: Homo sapiens
Database: ChIP-Atlas target genes
Method: ChIP-seq peaks within 1 kb of the transcription start site, averaged over public experiments; at most 1,000 genes are listed

Genes ranked by mean peak score (24):
MTRNR2L2, MTRNR2L8, NPAS4, IQSEC3, XKR7, USP17L5, USP17L30, USP17L29, USP17L28, USP17L27, USP17L26, USP17L25, USP17L24, HTR5A, CELSR3, ABCC6, L1CAM, FUS, CHGB, SNRPB2, RAB37, H4C11, ZSCAN12, TM9SF1
